# THAP1 (THAP domain containing 1)

Organism: Homo sapiens
Source: ChEA3 tissue library, lung
Content: genes co-expressed with the factor in samples of this tissue

Co-expressed genes (300):
LSM10, RABIF, TREX1, GTF2B, NFU1, SELENOT, UXT, RNF34, GPR18, RNASEK, RNF113A, DUSP11, CTD-2021K4.1, PCMT1, RAB9A, WASHC3, ABRACL, ARL6IP6, NDUFAF4, C1D, TMEM11, PEF1, CLP1, FAM24B, RPA2,
SDHB, BACC1, SMIM29, HMGN4, CUTC, TMEM126A, GOLGA7, KGD4, TMEM35B, RAB33A, AGTRAP, TMEM242, UBE2F, CHIC2, COMMD8, MRPL10, RBM18, CCDC126, UBL7, GTF3C6, ACD, BLZF1, C3orf38, TUSC2, LAMTOR5,
METTL23, SKP1, GLRX2, NOP10, ATP6V1G1, EIF1B, PDCL3, NDUFA12, MAD2L1BP, GTF3A, LZIC, AC068533.7, DGUOK, MAPRE2, MAT2B, IGFLR1, IFT25, ADPRM, ZNF830, SNURF, EMC6, PDRG1, ISCU, DERL2, SNRNP27,
SPCS2P4, FUNDC2, DPH3, SLC25A11, CCDC174, EMP3, ORMDL2, FARS2, ABT1, THAP11, COX14, ORAI1, TAF9, NDUFB8, SLC61A1, PEX39, CISD2, POLR2K, TMSB4XP4, STARD3NL, PDCD10, PARK7, RAP1GDS1, UQCRFS1P1, MED10,
EAF2, DEDD, SUPT3H, CGRRF1, MAP1LC3B, GPKOW, TMA7, CIAO2A, SDHAF1, SS18L2, ATP5PF, NDUFB4, MRPL18, CASP3, COX7A2L, VRK2, TMEM50A, ADA, CCDC59, ANXA7, MRPL44, PPCS, PSMD13, MTHFS, CD58,
CRADD, HACL1, CDC26, ARPC3, LSM1, ISOC1, ZNF296, CHURC1, CCL5, ARL6IP5, NRBF2, CNEP1R1, NDUFB3, RLIG1, LSM12, CAPZA1, KIAA1586, ELP5, RP11-651P23.4, ATP6V0E1, CLIC1, SF3B6, COQ10B, AMZ2P1, NDUFV2,
BLOC1S5, PSMD6, UBE2D2, PCIF1, TBCC, SDHAF2, ARHGDIB, PIGC, PAIP2, MED30, SLC39A3, CMC1, EMC7, PPP1R11, ZFAND6, RPP38, RNF5, THOC7, POLR1H, SFT2D1, TAF5, UBE2L3, PRR13, TAF7, FUNDC1,
TBPL1, CARD16, PPP1CA, COMMD7, CTSW, UBE2L6, AK6, C18ORF21, AKR7A2, EXOSC1, NUDT2, OSTF1, COPS3, CBLL1, IRF2, PSMA1, MCUB, CDK7, MED7, CLPP, CYB561D2, HENMT1, C9orf78, SCAND1, IL2RG,
NBDY, BLOC1S4, ATG3, GTF2A2, TMEM60, GOLT1B, FAM32A, FXYD5, GPN3, DTNBP1, TMEM222, AIP, HEATR9, COMMD3-BMI1, UBE2V1, STN1, DAXX, NPRL2, ARMC8, CDC42SE2, PSMA5, C1orf50, WDSUB1, LYRM1, ZNF410,
TANK, CCDC12, ZFAND2A, MRPL55, TOMM5, TTC1, PSMG2, RP4-583P15.14, HCST, LSM3, PSMB8, GNG5, SURF1, HPF1, LPXN, RAB8A, TM2D2, LYAR, PSMB10, LENG1, P2RY10, SEPTIN7, FGFR1OP2, TXNDC12, SIAH2,
CLEC2B, RP11-572P18.1, GABARAPL2, ZNF821, METTL5, LSM6, TRGV9, SMNDC1, ACP1, TRGC1, MED27, DYNLT3, MAIP1, TMX1, TXNL1, SNX3, CKLF-CMTM1, DRG1, VTA1, VTI1B, C10orf88, MFNG, SKAP1, CD96, BUB3,
MMADHC, PFDN1, TMEM216, BECN1, C6orf136, TBC1D25, ZCCHC10, DNAAF2, TMEM179B, TXNL4B, RAMAC, HIGD2A, RPL36AL, ICAM2, RWDD3, TAF3, DNAJA2, LAMTOR2, DTD1, SLF1, SURF2, SLC25A20, H3P6, RPP25L, RCHY1
